response to thyrotropin-releasing hormone
Mus musculus, Gene Ontology annotations

Any process that results in a change in state or activity of a cell or an organism (in terms of movement, secretion, enzyme production, gene expression, etc.) as a result of a thyrotropin-releasing hormone (TRH) stimulus. TRH increases the secretion of thyroid-stimulating hormone by the anterior pituitary.

Identifier: GO:1905225
Synonyms: response to protirelin
Parent terms: is a response to peptide hormone
Child terms with annotated genes: cellular response to thyrotropin-releasing hormone (1)
Aspect: biological process
Evidence codes: IEA electronic annotation

Genes annotated directly (1):
- F7 (coagulation factor VII): involved in, IEA

Further genes annotated to more specific terms (1):
Tshr
